glycerol-3-phosphate O-acyltransferase activity
Rattus norvegicus, Gene Ontology annotations

Catalysis of the reaction: an acyl-CoA + sn-glycerol 3-phosphate = a 1-acyl-sn-glycero-3-phosphate + CoA.

Identifier: GO:0004366
Parent terms: is a acyltransferase activity, transferring groups other than amino-acyl groups
Aspect: molecular function
Evidence codes: IBA biological aspect of ancestor; IDA direct assay; IEA electronic annotation; IMP mutant phenotype; ISO sequence orthology; ISS sequence or structural similarity

Genes annotated directly (4):
- Gpam (glycerol-3-phosphate acyltransferase, mitochondrial): enables, IDA PMID:10446428; IMP PMID:22905194; IEA; IBA; 1 more
- Gpat2 (glycerol-3-phosphate acyltransferase 2, mitochondrial): enables, IEA; ISS; IBA; ISO
- Gpat3 (glycerol-3-phosphate acyltransferase 3): enables, ISS; ISO
- Gpat4 (glycerol-3-phosphate acyltransferase 4): enables, IEA; ISO

Shown not to apply (1):
- Gpat3 : enables, ISO
